Organism: Mus musculus
Source: Rat Genome Database disease ontology annotations
Evidence codes: IDA direct assay

Genes annotated directly (1):
- Ifng (interferon gamma): treatment, IDA PMID:29481557

Disease: chromoblastomycosis
A subcutaneous mycosis that is a chronic subcutaneous fungal infection, which presents as nodular or verrucoid, ulcerated, or crusted skin lesions on exposed areas of skin caused by Fonsecaea pedrosoi, Fonsecaea compacta, Cladophialophora carrionii or Phialophora verrucosa. Histological examination reveals muriform cells (with perpendicular septations) or thick walled, dark-colored, rounded forms (copper pennies) that are characteristic of this infection.
Identifier: DOID:1562
Synonyms: chromoblastomycoses; chromomycoses; chromomycosis; dermatitis verrucosa; mossy foot disease
Parent terms: is a subcutaneous mycosis; is a dermatomycosis
